# increased cellular triglyceride level during vegetative growth

Organism: Schizosaccharomyces pombe
Source: PomBase single-locus phenotype annotations

A cell phenotype observed in the vegetative growth phase of the life cycle in which the amount of one or more triglycerides measured in a cell is higher than normal.

Genes whose perturbation gives this phenotype (6):
- ptl1 (triacylglycerol lipase Ptl1): ptl1delta (deletion, Substance quantification) PMID:22592553
- tsp0 (tspO-like protein): tsp0delta (deletion, microscopy) PMID:30003614
- ptl2 (triacylglycerol lipase): ptl2delta (deletion, Substance quantification) PMID:22592553
- ptl3 (triacylglycerol lipase): ptl3delta (deletion, Substance quantification) PMID:22592553
- bbl1 (phosphatidate cytidylyltransferase): bbl1-9 (amino_acid_mutation, Not assayed or wild type, Substance quantification) PMID:25318672
- cwh43 (glycosylceramide biosynthesis protein): cwh43-G753R (amino_acid_mutation, Not assayed or wild type, Substance quantification) PMID:30072439

Identifier: FYPO:0002227
Synonyms: increased cellular TAG level during vegetative growth; increased cellular triacylglycerol level during vegetative growth
Parent terms: is a increased level of substance in cell during vegetative growth
